Organism: Mus musculus
Source: Gene Ontology annotations
Aspect: molecular function
Further genes annotated only to more specific terms: 1314
Evidence codes: IBA biological aspect of ancestor; IDA direct assay; IEA electronic annotation; IGI genetic interaction; IMP mutant phenotype; ISO sequence orthology; ISS sequence or structural similarity; NAS non-traceable author statement

Genes annotated directly (49):
- Aff3 (AF4/FMR2 family, member 3): enables, IDA (part of regulation of DNA-templated transcription) PMID:25162227
- Aim2 (absent in melanoma 2): enables, IDA PMID:19158679; IDA PMID:23567559; IDA PMID:27846608; IDA (part of DNA damage response; part of brain development; part of AIM2 inflammasome complex assembly) PMID:32350463; 3 more
- Cenps (centromere protein S): contributes to, ISS; IEA; ISO
- Cenpx (centromere protein X): contributes to, ISS; ISO
- Cgas (cyclic GMP-AMP synthase): enables, IDA PMID:24077100; IDA PMID:28214358; IDA PMID:28363908; IDA PMID:30007416; 6 more
- Cry1 (cryptochrome circadian regulator 1): enables, IDA PMID:9801304; IEA; ISO
- Dmc1 (DNA meiotic recombinase 1): enables, ISS; IBA
- Foxa2 (forkhead box A2): enables, IGI with Zmpste24 PMID:23117660; ISO
- H1f0 (H1.0 linker histone): enables, IMP PMID:16006555; IBA
- H1f4 (H1.4 linker histone, cluster member): enables, IBA; ISO; IEA
- H1f6 (H1.6 linker histone, cluster member): enables, IMP PMID:16006555; IBA
- Hmgb1 (high mobility group box 1): enables, IDA PMID:19890330; ISO
- Hmgb2 (high mobility group box 2): enables, IDA PMID:19890330; ISS
- Ifi204 (interferon activated gene 204): enables, IDA PMID:19158679; IBA
- Ifi205 (interferon activated gene 205): enables, IDA PMID:19158679; IBA
- Kin (Kin17 DNA and RNA binding protein): enables, IDA PMID:1923796; IBA
- Lmnb1 (lamin B1): enables, IDA PMID:29484800
- Lsm14a (LSM14A mRNA processing body assembly factor): enables, IDA PMID:22745163
- Msh2 (mutS homolog 2): contributes to, IBA; IEA; ISO
- Msh4 (mutS homolog 4): contributes to, IBA
- Msh5 (mutS homolog 5): contributes to, IBA
- Msh6 (mutS homolog 6): contributes to, IBA; IEA; ISO
- Neil3 (nei like 3 (E. coli)): enables, IDA PMID:20185759
- Nr1h4 (nuclear receptor subfamily 1, group H, member 4): contributes to, ISO
- Nr4a1 (nuclear receptor subfamily 4, group A, member 1): enables, IDA PMID:37001519; IEA
- Nucks1 (nuclear casein kinase and cyclin-dependent kinase substrate 1): enables, IBA; IEA; ISO
- Pcid2 (PCI domain containing 2): enables, IEA; IBA
- Prkdc (protein kinase, DNA activated, catalytic polypeptide): enables, IDA PMID:20150414; IEA; ISO
- Pura (purine rich element binding protein A): enables, IDA PMID:15282343
- Purb (purine rich element binding protein B): enables, IDA PMID:15282343
- Rad18 (RAD18 E3 ubiquitin protein ligase): enables, IDA PMID:17720710
- Rad51 (RAD51 recombinase): enables, IEA; ISS; IBA; ISO
- Rad51ap1 (RAD51 associated protein 1): enables, ISS; IBA; ISO
- Rad51b (RAD51 paralog B): enables, ISS; IBA; IEA; ISO
- Rigi (RNA sensor RIG-I): enables, IDA PMID:19158679
- Rxra (retinoid X receptor alpha): contributes to, ISO | enables, IEA; ISO
- Smad2 (SMAD family member 2): enables, IDA PMID:15282343; IEA
- Smad3 (SMAD family member 3): enables, IDA PMID:15282343
- Sp1 (trans-acting transcription factor 1): enables, IDA PMID:15282343; ISO
- Sp3 (trans-acting transcription factor 3): enables, IDA PMID:15282343
- Sycp1 (synaptonemal complex protein 1): enables, ISS; IBA; IEA; ISO
- Tef (thyrotroph embryonic factor): enables, IDA PMID:1916262
- Trex1 (three prime repair exonuclease 1): enables, IDA PMID:19158679; IDA PMID:25848017
- Whr1 (winged helix repair factor 1): enables, ISS; IBA; IEA; ISO
- Wt1 (WT1 transcription factor): enables, IDA PMID:7585606
- Xrcc5 (X-ray repair complementing 5): contributes to, IBA; ISO
- Xrcc6 (X-ray repair cross complementing 6): contributes to, ISO | enables, IDA PMID:20150414; IEA
- Zcchc3 (zinc finger, CCHC domain containing 3): enables, IEA; ISS; IBA; ISO
- Zmpste24 (zinc metallopeptidase, STE24): enables, IGI with Foxa2 PMID:23117660

Genes annotated directly: enables, ISO; IEA (20):
Klf4, Fosl2, Akap8, Pax4, Hes2, Jund, Stat5b, Ascl1, Jun, Trp63, Fos, Hnf1a, Neurog3, Junb, Elk1, Cdx2, Fosb, Fev, Jdp2, Stat5a

Genes annotated directly: enables, ISO (46):
- Cebpg (CCAAT/enhancer binding protein gamma)
- Creb1 (cAMP responsive element binding protein 1)
- Egr1 (early growth response 1)
- Ercc5 (excision repair cross-complementing rodent repair deficiency, complementation group 5)
- Foxa1 (forkhead box A1)
- Foxd3 (forkhead box D3)
- Gata6 (GATA binding protein 6)
- Hes5 (hes family bHLH transcription factor 5)
- Hnrnpdl (heterogeneous nuclear ribonucleoprotein D-like)
- Hnrnpk (heterogeneous nuclear ribonucleoprotein K)
- Klf6 (Kruppel-like transcription factor 6)
- Maf (MAF bZIP transcription factor)
- Mapk1 (mitogen-activated protein kinase 1)
- Mterf1b (mitochondrial transcription termination factor 1b)
- Mthfs (5, 10-methenyltetrahydrofolate synthetase)
- Myc (Myc proto-oncogene, bHLH transcription factor)
- Neurod1 (neurogenic differentiation 1)
- Nfib (nuclear factor I/B)
- Nfic (nuclear factor I/C)
- Nfkb1 (nuclear factor of kappa light polypeptide gene enhancer in B cells 1, p105)
- Nlrp1a (NLR family, pyrin domain containing 1A)
- Nlrp1b (NLR family, pyrin domain containing 1B)
- Nr0b1 (nuclear receptor subfamily 0, group B, member 1)
- Nr3c1 (nuclear receptor subfamily 3, group C, member 1)
- Nr3c2 (nuclear receptor subfamily 3, group C, member 2)
- Nr5a1 (nuclear receptor subfamily 5, group A, member 1)
- Nr5a2 (nuclear receptor subfamily 5, group A, member 2)
- Nup153 (nucleoporin 153)
- Pax6 (paired box 6)
- Pin4 (peptidyl-prolyl cis/trans isomerase, NIMA-interacting, 4 (parvulin))
- Pola1 (polymerase (DNA directed), alpha 1)
- Pou3f4 (POU domain, class 3, transcription factor 4)
- Pparg (peroxisome proliferator activated receptor gamma)
- Rad50 (RAD50 double strand break repair protein)
- Rbck1 (RanBP-type and C3HC4-type zinc finger containing 1)
- Rela (Rela proto-oncogene, NFKB subunit)
- Rfc1 (replication factor C (activator 1) 1)
- Stat1 (signal transducer and activator of transcription 1)
- Tcf4 (transcription factor 4)
- Thrb (thyroid hormone receptor beta)
- Tstd1 (thiosulfate sulfurtransferase (rhodanese)-like domain containing 1)
- Usf2 (upstream transcription factor 2)
- Zbtb16 (zinc finger and BTB domain containing 16)
- Zeb1 (zinc finger E-box binding homeobox 1)
- Zfp148 (zinc finger protein 148)
- Zfp386 (zinc finger protein 386 (Kruppel-like))

Genes annotated directly: enables, IEA; ISO (12):
Banf1, Dhx35, Rexo4, Tardbp, Nthl1, Top1, Men1, Cggbp1, Aptx, Sub1, Polg2, Nkx2-9

Genes annotated directly: enables, IEA (11):
Arid4a, Atf3, Fosl1, Hnf1b, Mcm10, Mnd1, Nr4a2, Nr4a3, Usf1, Zfp266, Zfp57

Genes annotated directly: enables, IBA (18):
Camta1, Ifi203, Smc3, H1f3, H1f8, Ifi209, Ifi208, H1f2, Psmc3ip, H1f10, H1f1, H1f9, Ifi211, Ifi214, Camta2, Ifi213, Ifi206, H1f5

Genes annotated directly: enables, ISS; ISO (4):
Mterf1a, Dhx9, Ddx60, Ddx11

Genes annotated directly: enables, ISS; IEA; ISO (10):
- Brca2 (breast cancer 2, early onset)
- Fbh1 (F-box DNA helicase 1)
- Hnrnpu (heterogeneous nuclear ribonucleoprotein U)
- Polr3f (polymerase (RNA) III (DNA directed) polypeptide F)
- Pqbp1 (polyglutamine binding protein 1)
- Sarm1 (sterile alpha and HEAT/Armadillo motif containing 1)
- Sprtn (SprT-like N-terminal domain)
- Tdg (thymine DNA glycosylase)
- Wdr48 (WD repeat domain 48)
- Zmynd11 (zinc finger, MYND domain containing 11)

Genes annotated directly: enables, IBA; ISO (4):
- Mndal (myeloid nuclear differentiation antigen like)
- Tdp1 (tyrosyl-DNA phosphodiesterase 1)
- Ifi207 (interferon activated gene 207)
- Setmar (SET domain without mariner transposase fusion)

Complexes and other annotated entities (33):
- AIM2 inflammasome: enables, NAS PMID:20351693
- Brain-specific SWI/SNF ATP-dependent chromatin remodeling complex, ARID1A-SMARCA2 variant: enables, NAS PMID:10078207
- Brain-specific SWI/SNF ATP-dependent chromatin remodeling complex, ARID1A-SMARCA4 variant: enables, NAS PMID:10078207
- Brain-specific SWI/SNF ATP-dependent chromatin remodeling complex, ARID1B-SMARCA2 variant: enables, NAS PMID:10078207
- Brain-specific SWI/SNF ATP-dependent chromatin remodeling complex, ARID1B-SMARCA4 variant: enables, NAS PMID:10078207
- Embryonic stem cell-specific SWI/SNF ATP-dependent chromatin remodeling complex: enables, NAS PMID:25066234
- Muscle cell-specific SWI/SNF ATP-dependent chromatin remodeling complex, ACTL6A-ARID1A-SMARCA2 variant: enables, NAS PMID:10078207
- Muscle cell-specific SWI/SNF ATP-dependent chromatin remodeling complex, ACTL6A-ARID1A-SMARCA4 variant: enables, NAS PMID:10078207
- Muscle cell-specific SWI/SNF ATP-dependent chromatin remodeling complex, ACTL6A-ARID1B-SMARCA2 variant: enables, NAS PMID:10078207
- Muscle cell-specific SWI/SNF ATP-dependent chromatin remodeling complex, ACTL6A-ARID1B-SMARCA4 variant: enables, NAS PMID:10078207
- Muscle cell-specific SWI/SNF ATP-dependent chromatin remodeling complex, ACTL6B-ARID1A-SMARCA2 variant: enables, NAS PMID:10078207
- Muscle cell-specific SWI/SNF ATP-dependent chromatin remodeling complex, ACTL6B-ARID1A-SMARCA4 variant: enables, NAS PMID:10078207
- Muscle cell-specific SWI/SNF ATP-dependent chromatin remodeling complex, ACTL6B-ARID1B-SMARCA2 variant: enables, NAS PMID:10078207
- Muscle cell-specific SWI/SNF ATP-dependent chromatin remodeling complex, ACTL6B-ARID1B-SMARCA4 variant: enables, NAS PMID:10078207
- Neural progenitor-specific SWI/SNF ATP-dependent chromatin remodeling complex, ARID1A-SMARCA2 variant: enables, NAS PMID:10078207
- Neural progenitor-specific SWI/SNF ATP-dependent chromatin remodeling complex, ARID1A-SMARCA4 variant: enables, NAS PMID:10078207
- Neural progenitor-specific SWI/SNF ATP-dependent chromatin remodeling complex, ARID1B-SMARCA2 variant: enables, NAS PMID:10078207
- Neural progenitor-specific SWI/SNF ATP-dependent chromatin remodeling complex, ARID1B-SMARCA4 variant: enables, NAS PMID:10078207
- Neuron-specific SWI/SNF ATP-dependent chromatin remodeling complex, ARID1A-SMARCA2 variant: enables, NAS PMID:10078207
- Neuron-specific SWI/SNF ATP-dependent chromatin remodeling complex, ARID1A-SMARCA4 variant: enables, NAS PMID:10078207
- Neuron-specific SWI/SNF ATP-dependent chromatin remodeling complex, ARID1B-SMARCA2 variant: enables, NAS PMID:10078207
- Neuron-specific SWI/SNF ATP-dependent chromatin remodeling complex, ARID1B-SMARCA4 variant: enables, NAS PMID:10078207
- Polybromo-associated SWI/SNF ATP-dependent chromatin remodeling complex, ACTL6A variant: enables, NAS PMID:25066234
- Polybromo-associated SWI/SNF ATP-dependent chromatin remodeling complex, ACTL6B variant: enables, NAS PMID:25066234
- SMAD2-SMAD3-SMAD4 complex: enables, NAS PMID:35359452
- SWI/SNF ATP-dependent chromatin remodeling complex, ACTL6A-ARID1A-SMARCA2 variant: enables, NAS PMID:10078207
- SWI/SNF ATP-dependent chromatin remodeling complex, ACTL6A-ARID1A-SMARCA4 variant: enables, NAS PMID:10078207
- SWI/SNF ATP-dependent chromatin remodeling complex, ACTL6A-ARID1B-SMARCA2 variant: enables, NAS PMID:10078207
- SWI/SNF ATP-dependent chromatin remodeling complex, ACTL6A-ARID1B-SMARCA4 variant: enables, NAS PMID:10078207
- SWI/SNF ATP-dependent chromatin remodeling complex, ACTL6B-ARID1A-SMARCA2 variant: enables, NAS PMID:10078207
- SWI/SNF ATP-dependent chromatin remodeling complex, ACTL6B-ARID1A-SMARCA4 variant: enables, NAS PMID:10078207
- SWI/SNF ATP-dependent chromatin remodeling complex, ACTL6B-ARID1B-SMARCA2 variant: enables, NAS PMID:10078207
- SWI/SNF ATP-dependent chromatin remodeling complex, ACTL6B-ARID1B-SMARCA4 variant: enables, NAS PMID:10078207

GO term: double-stranded DNA binding
Binding to double-stranded DNA.
Identifier: GO:0003690
Synonyms: dsDNA binding
Parent terms: is a DNA binding
Child terms with annotated genes: double-stranded telomeric DNA binding (10); left-handed Z-DNA binding (2); double-stranded methylated DNA binding (7); mismatched DNA binding (13); hemi-methylated DNA-binding (4); supercoiled DNA binding (6); DNA-DNA tethering activity (7); sequence-specific double-stranded DNA binding (1386)
